Organism: Homo sapiens
Source: TargetScan Human 7.2
Method: predicted from conserved seed matches in 3' UTRs; 8mer sites are usually the strongest, then 7mer-m8 and 7mer-A1

Predicted targets whose best site is 7mer-a1 (41):
- KDM7A (lysine demethylase 7A)
- AKIRIN1 (akirin 1)
- ABL2 (ABL proto-oncogene 2, non-receptor tyrosine kinase)
- GPR62 (G protein-coupled receptor 62)
- KIF1B (kinesin family member 1B)
- BCLAF1 (BCL2 associated transcription factor 1)
- MTMR3 (myotubularin related protein 3)
- ZNRF2 (zinc and ring finger 2)
- TPRG1 (tumor protein p63 regulated 1)
- TMEM170B (transmembrane protein 170B)
- PCDH17 (protocadherin 17)
- GEMIN6 (gem nuclear organelle associated protein 6)
- ZBTB8A (zinc finger and BTB domain containing 8A)
- SLC7A6OS (solute carrier family 7 member 6 opposite strand)
- CNNM2 (cyclin and CBS domain divalent metal cation transport mediator 2)
- YWHAZ (tyrosine 3-monooxygenase/tryptophan 5-monooxygenase activation protein zeta)
- AIRE (autoimmune regulator)
- SNX27 (sorting nexin 27)
- AC137932.3
- CENPP (centromere protein P)
- SLC44A1 (solute carrier family 44 member 1)
- BAZ2B (bromodomain adjacent to zinc finger domain 2B)
- LDLRAD3 (low density lipoprotein receptor class A domain containing 3)
- ZBED4 (zinc finger BED-type containing 4)
- NDUFB9 (NADH:ubiquinone oxidoreductase subunit B9)
- SLC6A4 (solute carrier family 6 member 4)
- PRDM6 (PR/SET domain 6)
- MED1 (mediator complex subunit 1)
- WIPF3 (WAS/WASL interacting protein family member 3)
- PHF8 (PHD finger protein 8)
- CHD1 (chromodomain helicase DNA binding protein 1)
- CTNNBL1 (catenin beta like 1)
- ZBTB7B (zinc finger and BTB domain containing 7B)
- SNX30 (sorting nexin family member 30)
- PTP4A1 (protein tyrosine phosphatase 4A1)
- ACAP2 (ArfGAP with coiled-coil, ankyrin repeat and PH domains 2)
- PLD1 (phospholipase D1)
- JAKMIP2 (janus kinase and microtubule interacting protein 2)
- HOXA11 (homeobox A11)
- JOSD1 (Josephin domain containing 1)
- DNAJC21 (DnaJ heat shock protein family (Hsp40) member C21)

Predicted targets whose best site is 7mer-m8 (83):
ADGRL1, AMIGO1, ANKRD65, ANXA11, APBA1, ARHGAP29, ARHGAP36, ARRDC3, BCL2L11, BCL6, BLCAP, BRSK1, BYSL, CAPZB, CASD1, CELF6, CFAP263, CNNM4, CTIF, CYTH1, EPHA4, ERI3, FBXO28, FBXO30, FHL1,
FLT1, FOSL2, FRS2, HAP1, ICOSLG, KCND3, KCNK5, KLF11, LIG3, LINC03040, LSM14B, LYVE1, MAP3K10, MAPRE1, MDGA1, NACC1, NEDD4L, NF2, NFASC, NFE2L1, NFIB, P2RY2, P3H1, PCDH1, PEA15,
PHLDA3, PLEKHH3, PODXL, POLR2H, POMT2, PPARGC1B, PPP6R2, PRUNE2, PURB, PURG, RBM27, RGP1, RHOF, RORB, RUNX1T1, SCAMP5, SERTAD1, SESN3, SHISA7, SYNGAP1, THRA, TMEM120B, TMEM183A, TNRC6C, TSPAN9,
UBN2, USF2, USP8, VCP, VPS4A, ZBTB16, ZBTB43, ZNF275

Predicted targets whose best site is 8mer (82):
PLPP3 CDK14 IER5 CFAP298 NRP2 HNRNPK SCAMP2 CERS4 BEND3 CDK13 CNOT6 IGF2BP1 PFKFB3 TSLIG3A SLC22A17 PDF STOX2 TMEM119 BTBD9 SERTAD4 ERBB4 DAAM2 COG8 KMT2A VAT1
HNRNPA1 PLEKHH1 SYNRG TMEM178B CLPB CDC25A ZBTB8B PDZD4 UNC5C SLC24A3 ACTR1A BRMS1L TNPO3 BACE1 EMILIN2 UBE3A GTF2I RNASE7 FAM3A SLC14A2 SLA PHC1 ALKBH1 C1QTNF2 PDE4D
NNAT ONECUT2 ELOVL2 ENSG00000272617 ZDHHC22 NOVA1 MYO1C DLG3 ZNF695 SLX4IP KIRREL1 FAM167A LANCL3 LHX6 HSD17B8 RNF169 ATG7 MMP15 ANKRD52 ZNF689 SPTBN2 NRXN1 AKAP10 ZNF385B TLE3
TRPC3 JCAD MMP24 SLC4A10 NIF3L1 TMEM79 COPZ1

microRNA family: miR-339-5p
